hsa-miR-4469
Homo sapiens, Harmonizome dataset TargetScan Predicted Nonconserved microRNA Targets

Link: http://www.targetscan.org/cgi-bin/targetscan/vert_70/targetscan.cgi?mirg=hsa-miR-4469
Set type: microRNA
Association: target gene-microRNA associations predicted using nonconserved miRNA seed sequences
Measurement: association by computational motif search

Genes (645):
CLSTN3, SH3RF1, FLJ44635, MRPS33, BST2, CRH, ACBD7, UBR3, CD300A, XPNPEP3, VASP, WDR64, SPMIP4, PRDM7, C5orf63, UGDH, JAKMIP2, DNAJC12, PPP1R1A, DCLK3, ARPC1A, HIVEP3, LILRB1, TROAP, TMEM267,
FCN1, CYP19A1, SLC25A16, CLDN7, SLC49A4, CCDC174, LINC01205, COL24A1, DDX55, SAT2, PPP3CA, ZNF526, PCM1, SASS6, ZFAND2A, KIF4A, PTGS2, MPP3, MROH9, DHX33, TRNAU1AP, TRAK2, HERC6, ACSM2B, GCDH,
RASGRF1, HTR7, ZC3H11A, GPR4, HOPX, TBP, CLLU1-AS1, CCL17, RPS6KB1, ZFP57, SENP7, DHRS7, HOXB7, CALHM4, FAM199X, PPEF1, RCC1, OR2H1, PDCD2, KCNE3, ENDOU, ERMN, YEATS2, CT62, TNFSF18,
IL4R, ZNF134, SLC2A11, ZSCAN22, MFN2, GPHRB, MSX2, RABEP1, TMEM38B, ASB1, GPHRA, PODXL, PLA2G12A, BZW2, BARX2, SVOPL, SP6, PRCD, FASLG, HSPE1-MOB4, F7, USP51, TNFRSF13B, NPHS2, TRPV6,
C1orf116, RPAIN, HEATR3, SP100, LMO2, USP32, FAM184B, P4HA2, SUCO, MOB4, SYNPO2L, CASC3, SKA3, FAM241B, CC2D2B, EPHB1, ZNRF2, WNT8B, KANK2, LIN7A, FGR, RAB13, EXT2, VDAC3, THPO,
GOLT1A, EIF4A3, PTPRG, PGC, ASH1L, ELAC1, GOSR1, TAF1L, RPA2, APBB1IP, TECPR2, PXDC1, APOM, SMPD4, ALG9, CD68, L3MBTL4, SIRAL2, LMTK2, MYPN, FAM228A, MED11, SINHCAF, SDK2, PGAP3,
ABI2, ERLIN2, ZFYVE27, TUBB1, ERI3, TRPM3, RAB34, NIPAL4, ZCWPW1, LAPTM5, ACSM2A, SH3KBP1, MAP1A, EIF4A1, TEX19, FZD10, P2RX4, FAM153A, USP5, TMEM237, IRF5, CELSR3, LTB4R, OLFML3, FAT2,
KBTBD6, CARINH, ARL4D, SNTA1, C3orf18, ID1, ATP2B4, PCYOX1, JARID2, GRSF1, USP6, FUT1, INPP5B, RD3, LIMD1, PIP5K1C, CDK3, PSMB11, SPEM2, ZFP82, CLDN19, C14orf119, PCSK4, PPP1R21, KCNK10,
PARVA, ENOSF1, SLC14A1, SASH3, DPH2, DPH7, POLR1G, PLA1A, CDK20, KLHL9, PIGR, ATG10, RBM14, LIN28B, LIMA1, CNOT8, ZNF503, TMEM183BP, SFXN5, ZNF707, KIF7, NUCKS1, USP40, ERVV-1, RAB11FIP3,
HCN3, APBA1, FOXP1, TMEM183A, LINC02872, MYOCD, OGDH, CXorf38, KRABD5, PPP1R3G, MAGEB4, FAM171B, DNAJA3, TAOK2, MEGF8, CLTA, RPP30, SPEG, YY2, ANO6, TMC7, STRADA, OAF, GRID1, VAMP3,
PPP1R16B, IL17RE, RAP2B, MNX1, MED8, POFUT1, CDK18, YBEY, ALPK1, KIAA1549, FGF11, CYP27A1, TSPAN14, G0S2, TNRC18, FOXF2, ETS1, PPP2R1B, MAML3, MAPT, PLD6, CCL21, PIK3R2, MIEF2, GJC1,
HIPK2, ZNF701, BFAR, NAV1, FERMT2, MMP28, EMX1, POFUT3, GOLGB1, DIO2, PDGFRB, SIGLEC11, ICE2, ZNF784, AREL1, SCMH1, ZFAT, TGFBI, APBB1, PTOV1, SLC20A2, HES7, ATRNL1, PTPRB, DHH,
KCNE1, SLC25A11, CD274, GON4L, MAP3K12, CCDC8, NCOA5, RBBP8NL, CPTP, SPDEF, NAT16, CIB4, OPTN, KCNH8, DHRSX, CCP110, FOXO4, CDADC1, E2F6, FAM157B, ABI3, VASN, ZNF80, ZNF324B, SPTBN1,
GPD1L, WDR20, MAPKAPK2, PLK2, SLC25A21, FAM153CP, HAUS7, MAP2K3, SMARCD2, LRIG1, PTPN5, EMX2, WDR43, PHYHIP, MADD, SEPTIN6, INHBE, HM13, CHMP4C, HTRA4, RET, GPLD1, SRP19, NOTCH2NLA, PAQR9,
NUTM2G, SLA, EIF1AD, SURF6, PPM1K, TTC7A, NAA30, MRTO4, C10orf62, TEP1, ACTR8, RMND5B, MOB3C, GAPT, NUTM2F, SUPT6H, MIP, SALL3, CHST8, PRAMEF11, TCHP, THY1, ZNF775, N4BP3, CLXN,
CPXCR1, DUSP15, CDC50B, KRT222, UBAC2, CCR2, LINC02898, PKD1L2, TRAF4, ZNRF1, COQ10B, ARK2C, ATF6B, PRAMEF9, C2CD4C, PRAMEF4, ZFP41, STAMBP, TRIM67, PRAMEF5, IPO7, RORA, AKR1A1, PRAMEF15, IKZF1,
EPSTI1, PLEKHO2, MTHFSD, FAM157A, HFE, ZDHHC22, FOXI2, FAM13A, CRTAM, CASP8AP2, TEKT4P2, ARFRP1, NCOA7, SHISA4, CD83, WNT4, PLPPR2, TRIM56, NRN1, FKBP5, HNRNPD, LSMEM2, SETDB2, VPS41, IKBIP,
EXOG, NDRG4, HNRNPL, YIPF2, SH3BP4, ADGRG3, CLCN3, NEK9, AKTIP, ZBTB34, VAMP1, UBQLN4, VPS26B, TSPAN33, MMP19, TPRG1, PICK1, PFKFB3, ALAD, ZNF483, TIMP2, TNFAIP2, BSN, TBX15, FMN1,
ZNF3, CANT1, ARMCX5, LILRA1, ADAMTS18, SCRT2, SLC25A17, LMNA, CD8A, CEMIP, VCF1, CPNE7, ELF1, TMEM144, FXYD6, KCNA4, ATP9A, TNFRSF14, NEURL1B, PPIL2, NTM, ITPRID1, LINC02902, RUNX2, CELF2,
CD1D, IL22RA1, S100A14, NR5A1, LRRC75A, TEF, FAM110D, VPS37C, SEC63, NUTM2A, IPPK, RAB22A, SORBS3, DBX2, INPPL1, SPATA2L, ZNF599, TMEM74B, EZH1, ZNF337, CAPRIN2, AK3, SNX27, INSYN2B, TMEM18,
TRIM25, TLDC2, TEAD3, CDC42BPG, NDUFA11, SP8, CLIP2, TBC1D21, PLAAT3, ZNF22, FKRP, PALLD, ZDHHC9, CADM3, SLC6A8, TM7SF3, DELE1, CERS1, CACNA1E, TUBB6, HEY1, CHRNE, PDGFB, SMG6, PDYN,
ENTPD6, MARCHF4, GJB2, CCBE1, GPR137B, GRK1, CDH13, ICA1L, CBX2, OLIG3, TSPAN9, KBTBD11, GPR37L1, NFX1, VWA5A, PDX1, MIEF1, CRYM, GDA, PEX7, SYT15, B3GAT1, TYMS, CTSC, PSD4,
C1QA, SLC17A4, RBM41, SULT1C2, RNF185, SEMA4C, NCAM1, TCF19, ZBTB22, RASA4, ZNF532, UBE2QL1, AMACR, ACSS1, IL1RN, RBM38, BSPRY, ATXN7L3, NDUFS1, GNAT1, ASCC3, LCMT2, MLLT6, RANGAP1, GALNS,
IRF6, TCIM, BRINP1, CA8, C1orf198, HOOK1, ZNF491, CSRP1, LILRA5, LAMC1, CMBL, STT3A, MYCT1, TPM3, KIAA1191, DDI1, PDE1C, AWAT1, MUL1, GORASP1, SLC4A4, LZTS1, DCANP1, FCRL4, EML2,
KLRC1, KRTAP9-4, LMX1B, ADSS2, STK17B, ERG, CAPRIN1, ITM2C, NOL9, LHFPL4, PNPT1, FAF2, PFKFB4, VEZF1, FAM131B, LPAR4, MTMR3, C1orf56, ZSCAN5A, CASP7, DEFB132, SGSM1, PYM1, ZNF652, SUPT3H,
RESF1, IMPACT, SLF2, ZKSCAN1, KCTD12, ARL8A, TDRP, MRPS7, CC2D2A, MTERF1, POLM, UBXN6, ARHGDIB, CES2, ZNF385C, BCL2L11, CCL25, NCAN, CFAP68, TNPO3
